# negative regulation of DNA metabolic process

Organism: Xenopus laevis
Source: Gene Ontology annotations
Aspect: biological process
Evidence codes: IEA electronic annotation

Any process that stops, prevents, or reduces the frequency, rate or extent of the chemical reactions and pathways involving DNA.

Genes annotated directly (3):
- lig3.L (ligase III, DNA, ATP-dependent L homeolog): acts upstream of or within, IEA
- msh6.L (mutS homolog 6 L homeolog): acts upstream of or within, IEA
- parp3.L (poly(ADP-ribose) polymerase family member 3 L homeolog): acts upstream of or within, IEA

Further genes annotated to more specific terms (10):
- ercc4.L (excision repair cross-complementation group 4 L homeolog)
- fignl1.L (fidgetin-like 1 L homeolog)
- helb.L (helicase (DNA) B L homeolog)
- mre11.L (MRE11 homolog, double strand break repair nuclease L homeolog)
- parpbp.L (PARP1 binding protein L homeolog)
- pds5a.S (PDS5 cohesin associated factor A S homeolog)
- plk1.S (polo like kinase 1 S homeolog)
- polq.L (polymerase (DNA directed), theta L homeolog)
- terf2ip.L (TERF2 interacting protein L homeolog)
- tp53bp1.L (tumor protein p53 binding protein 1 L homeolog)

Identifier: GO:0051053
Synonyms: down regulation of DNA metabolic process; down-regulation of DNA metabolic process; downregulation of DNA metabolic process; negative regulation of DNA metabolism
Parent terms: is a negative regulation of macromolecule metabolic process; is a negative regulation of nucleobase-containing compound metabolic process; is a regulation of DNA metabolic process
Regulates: negatively regulates DNA metabolic process
Child terms with annotated genes: negative regulation of DNA replication (1); negative regulation of telomere maintenance (1); negative regulation of DNA repair (7); negative regulation of DNA recombination (7)
